Disease: autosomal recessive nonsyndromic deafness 49
Species: Homo sapiens
Database: Rat Genome Database disease ontology annotations
Description: An autosomal recessive nonsyndromic deafness that is characterized by prelingual onset with moderate to profound, stable hearing loss and has material basis in mutation in the MARVELD2 gene on chromosome 5q13.
Identifier: DOID:0110506
Synonyms: autosomal recessive deafness 49; AUTOSOMAL RECESSIVE NONSYNDROMIC HEARING LOSS 49; DFNB49; MARVELD2-RELATED CONDITION; MARVELD2-RELATED DISORDERS; neurosensory deafness, autosomal recessive 49
Parent terms: is a autosomal recessive nonsyndromic deafness
Evidence codes: EXP inferred from experiment; IAGP association of genotype and phenotype; ISS sequence or structural similarity

Genes annotated directly (1):
- MARVELD2 (MARVEL domain containing 2): EXP from CTD; IAGP from ClinVar; IAGP from OMIM; 6 more
